# Acute idiopathic polyneuritis

Organism: Homo sapiens
Source: Enrichr library Rare Diseases GeneRIF Gene Lists
Set type: genes associated with a disease
Resource: https://www.ncbi.nlm.nih.gov/gene/about-generif

Genes (78):
- IL22 (interleukin 22)
- CD14 (CD14 molecule)
- FAS (Fas cell surface death receptor)
- IL12B (interleukin 12B)
- TNFRSF1B (TNF receptor superfamily member 1B)
- CD1A (CD1a molecule)
- HLA-DQB1 (major histocompatibility complex, class II, DQ beta 1)
- TGFB1 (transforming growth factor beta 1)
- GLDN (gliomedin)
- ICOSLG (inducible T cell costimulator ligand)
- CSGALNACT1 (chondroitin sulfate N-acetylgalactosaminyltransferase 1)
- FCGR2A (Fc gamma receptor IIa)
- NOD2 (nucleotide binding oligomerization domain containing 2)
- MBL2 (mannose binding lectin 2)
- IL17A (interleukin 17A)
- TTR (transthyretin)
- MIR155 (microRNA 155)
- SLC11A1 (solute carrier family 11 member 1)
- CST3 (cystatin C)
- CD1E (CD1e molecule)
- HAVCR2 (hepatitis A virus cellular receptor 2)
- ICAM1 (intercellular adhesion molecule 1)
- MIF (macrophage migration inhibitory factor)
- KIR3DL1 (killer cell immunoglobulin like receptor, three Ig domains and long cytoplasmic tail 1)
- MIR4717 (microRNA 4717)
- CD1D (CD1d molecule)
- MMP2 (matrix metallopeptidase 2)
- EGR2 (early growth response 2)
- ICOS (inducible T cell costimulator)
- TNFRSF1A (TNF receptor superfamily member 1A)
- MIR642B (microRNA 642b)
- CXCL13 (C-X-C motif chemokine ligand 13)
- SH2D2A (SH2 domain containing 2A)
- FCRL3 (Fc receptor like 3)
- CRYAB (crystallin alpha B)
- CD59 (CD59 molecule (CD59 blood group))
- IL12A (interleukin 12A)
- ACP1 (acid phosphatase 1)
- TLR2 (toll like receptor 2)
- IL10 (interleukin 10)
- GFAP (glial fibrillary acidic protein)
- FCGR3B (Fc gamma receptor IIIb)
- IL27 (interleukin 27)
- VDR (vitamin D receptor)
- DAAM2 (dishevelled associated activator of morphogenesis 2)
- HP (haptoglobin)
- MMP9 (matrix metallopeptidase 9)
- NEFL (neurofilament light chain)
- NOD1 (nucleotide binding oligomerization domain containing 1)
- FCGR3A (Fc gamma receptor IIIa)
- TARDBP (TAR DNA binding protein)
- APOE (apolipoprotein E)
- ITGAM (integrin subunit alpha M)
- TNF (tumor necrosis factor)
- CACNA1A (calcium voltage-gated channel subunit alpha1 A)
- IL1B (interleukin 1 beta)
- NR3C1 (nuclear receptor subfamily 3 group C member 1)
- IFNG (interferon gamma)
- JUN (Jun proto-oncogene, AP-1 transcription factor subunit)
- ST6GALNAC4 (ST6 N-acetylgalactosaminide alpha-2,6-sialyltransferase 4)
- PCLO (piccolo presynaptic cytomatrix protein)
- HLA-DQA1 (major histocompatibility complex, class II, DQ alpha 1)
- STAT1 (signal transducer and activator of transcription 1)
- NFASC (neurofascin)
- NOS2 (nitric oxide synthase 2)
- MSN (moesin)
- PDHA1 (pyruvate dehydrogenase E1 subunit alpha 1)
- SPP1 (secreted phosphoprotein 1)
- CX3CL1 (C-X3-C motif chemokine ligand 1)
- IL37 (interleukin 37)
- YWHAQ (tyrosine 3-monooxygenase/tryptophan 5-monooxygenase activation protein theta)
- PDCD1 (programmed cell death 1)
- IL2RA (interleukin 2 receptor subunit alpha)
- TLR9 (toll like receptor 9)
- EZR (ezrin)
- RDX (radixin)
- TLR4 (toll like receptor 4)
- HLA-DRB1 (major histocompatibility complex, class II, DR beta 1)
